# NCI-H630

Organism: Homo sapiens
Source: Harmonizome dataset COSMIC Cell Line Gene Mutation Profiles
Set type: cell line
Association: gene-cell line associations by mutation of gene in cell line
Measurement: gene mutation by data aggregation

disease: carcinoma (rectum primary) (Cell Line Ontology, CLO_0008099)

Genes (2988):
A2M, A2ML1, AADACL2, AADAT, AARS1, ABCA12, ABCA13, ABCA4, ABCA7, ABCB5, ABCB6, ABCB8, ABCC1, ABCC2, ABCC3, ABCG5, ABHD16A, ABHD2, ACACA, ACACB, ACAD10, ACAD8, ACADVL, ACAP1, ACCSL,
ACIN1, ACOXL, ACSL1, ACSS1, ACSS2, ACTB, ACTG2, ACTR3B, ACTR6, ACTRT2, ACVR2B, ACVRL1, ACYP1, ADAM18, ADAMTS13, ADAMTS16, ADAMTS20, ADAMTS9, ADAMTSL1, ADAMTSL2, ADAMTSL4, ADAR, ADCY2, ADD2, ADGRA2,
ADGRB1, ADGRB3, ADGRD1, ADGRD2, ADGRE2, ADGRE5, ADGRF1, ADGRG4, ADGRL1, ADGRL2, ADGRL3, ADHFE1, ADIPOQ, ADRB2, ADSL, AEBP1, AFAP1, AFAP1L2, AFDN, AFF3, AFG2A, AFM, AFTPH, AGAP3, AGL,
AGMAT, AGO2, AGO3, AGRN, AGTPBP1, AHCTF1, AHCY, AHNAK2, AHSA2P, AIDA, AIF1L, AIM2, AK1, AK3, AK5, AK9, AKAP7, AKT2, ALAS2, ALDH16A1, ALDH3A1, ALDH4A1, ALDH8A1, ALG10, ALG12,
ALKBH2, ALKBH3, ALKBH8, ALMS1, ALOX12B, ALOXE3, AMER2, AMIGO1, AMIGO2, AMIGO3, AMOTL1, AMPH, ANAPC1, ANAPC11, ANAPC4, ANAPC7, ANGEL1, ANGPT4, ANGPTL4, ANK3, ANKK1, ANKRD13C, ANKRD17, ANKRD20A4P, ANKRD28,
ANKRD30A, ANKRD35, ANKRD44, ANKRD45, ANKRD62, ANKS1B, ANKS3, ANKS6, ANO1, ANO3, ANO7, ANPEP, ANXA5, AOC3, AP2A1, AP3B1, AP4M1, APAF1, APBA1, APBA3, APBB1, APBB1IP, APC, APOBEC3B, APOBEC3H,
APOBR, AQP12B, AQP7, AQP8, ARFGEF1, ARFGEF3, ARFRP1, ARHGAP1, ARHGAP10, ARHGAP21, ARHGAP28, ARHGAP32, ARHGAP35, ARHGAP40, ARHGAP6, ARHGEF10, ARHGEF10L, ARHGEF11, ARHGEF12, ARHGEF2, ARHGEF25, ARHGEF26, ARHGEF7, ARID1B, ARID3C,
ARID4A, ARID5B, ARIH1, ARL13B, ARL2, ASB1, ASB16, ASB3, ASH1L, ASH2L, ASPA, ASPM, ASPSCR1, ASS1, ASTL, ASXL2, ASXL3, ATAD5, ATAT1, ATF7IP, ATG2A, ATG3, ATG4A, ATG5, ATG7,
ATM, ATP10A, ATP10D, ATP1A1, ATP2A1, ATP2A3, ATP2B3, ATP2C1, ATP4A, ATP6V0A4, ATP7A, ATP7B, ATP8A2, ATP8B1, ATP8B4, ATP9B, ATRNL1, ATXN10, ATXN2L, ATXN7, AURKA, AVEN, AVPR1A, AXL, B2M,
B3GNT3, B3GNT5, B4GALNT4, B4GALT2, B4GALT4, BACH2, BAHCC1, BAIAP2, BAIAP3, BASP1, BAZ1A, BBS10, BCAN, BCAR1, BCAS1, BCDIN3D, BCKDHA, BCL11A, BCOR, BCORL1, BET1, BICC1, BICRA, BICRAL, BIN1,
BIRC6, BIRC7, BLK, BLTP2, BLTP3B, BMAL1, BMP2KL, BMP4, BMP6, BMPER, BMPR2, BMS1, BNC1, BNC2, BOC, BPIFB2, BRCA2, BRD3, BRD4, BRD7, BRD8, BRI3BP, BRINP2, BRMS1, BRPF1,
BRWD3, BSN, BSND, BTBD16, BTD, BTN3A3, BTNL8, BTRC, C1QTNF1, C1R, C1RL, C1S, C2CD3, C2CD5, C3, C5AR1, C6, C8A, C8B, CA10, CA11, CABP2, CABYR, CACHD1, CACNA1C,
CACNA1E, CACNA1F, CACNA1G, CACNA1H, CACNA2D3, CACNA2D4, CACNB2, CACNG4, CADM2, CADM4, CALCR, CALD1, CALHM2, CAMK1G, CAMKK2, CAMKV, CAMSAP1, CAMSAP3, CAMTA2, CAND1, CAND2, CAPN10, CAPN15, CAPN8, CARD10,
CARD11, CARD14, CARF, CARMIL1, CASKIN2, CASP5, CASP7, CASR, CASS4, CAST, CASZ1, CAT, CATSPERT, CAVIN1, CBFA2T2, CBLB, CBX8, CCAR1, CCDC107, CCDC110, CCDC116, CCDC120, CCDC121, CCDC136, CCDC15,
CCDC150, CCDC159, CCDC167, CCDC169, CCDC180, CCDC191, CCDC39, CCDC51, CCDC54, CCDC69, CCDC71, CCDC87, CCDC88B, CCDC97, CCHCR1, CCN3, CCNB2, CCNB3, CCNG2, CCNK, CCNL2, CCNP, CCNQ, CCP110, CCR4,
CCSER1, CCT6A, CCT8L2, CD109, CD151, CD163, CD163L1, CD180, CD200R1, CD209, CD244, CD247, CD27, CD2AP, CD33, CD46, CD5, CD79A, CD96, CDC37, CDC42BPA, CDC42EP1, CDC6, CDH15, CDH16,
CDH18, CDH23, CDH26, CDH5, CDH8, CDHR1, CDHR2, CDK14, CDK16, CDK17, CDK20, CDK5R1, CDK5RAP1, CDKN2A, CDRT4, CECR2, CEL, CELA3B, CELF3, CELSR3, CEMIP, CEMIP2, CENPE, CENPU, CEP120,
CEP128, CEP135, CEP162, CEP250, CEP295, CEP57L1, CEP68, CEP85L, CEP97, CERK, CERKL, CERS2, CERS5, CES3, CES4A, CFAP43, CFAP44, CFH, CFHR1, CFP, CGAS, CGNL1, CGREF1, CHAF1B, CHAMP1,
CHCHD2, CHD1L, CHD4, CHD6, CHD7, CHD9, CHRD, CHRFAM7A, CHRM1, CHRM4, CHRNA2, CHRNA3, CHRNA7, CHRNE, CHST3, CHST4, CHST8, CHTF18, CIC, CILP, CIMAP1C, CIT, CLASP1, CLCF1, CLCN2,
CLCN3, CLDN20, CLEC12A, CLEC14A, CLEC16A, CLEC2A, CLEC4D, CLIP1, CLIP3, CLK1, CLN3, CLP1, CLPB, CLPX, CLRN3, CLSTN3, CLYBL, CMIP, CMYA5, CNBP, CNDP1, CNGA4, CNGB1, CNIH2, CNKSR3,
CNN2, CNNM1, CNOT12, CNOT6L, CNOT7, CNPPD1, CNPY2, CNTLN, CNTN3, CNTNAP1, CNTNAP4, CNTRL, CNTROB, COA7, COBL, COBLL1, COG2, COIL, COL11A1, COL12A1, COL14A1, COL15A1, COL19A1, COL1A2, COL20A1,
COL22A1, COL27A1, COL28A1, COL4A2, COL4A3, COL4A5, COL4A6, COL5A3, COL6A1, COL6A2, COL6A3, COL6A6, COL7A1, COL8A2, COL9A2, COPA, COPG1, COPS4, COQ10A, COQ8A, CORO1B, CORO6, COTL1, CP, CPA5,
CPNE1, CPSF4, CPT1A, CPT1B, CPZ, CR2, CRB1, CRBN, CREB3, CREB3L2, CRHR2, CRIM1, CRISP1, CRISPLD1, CRNN, CRTAM, CRX, CRYBG3, CSAD, CSAG1, CSF1R, CSGALNACT2, CSK, CSMD1, CSMD2,
CSMD3, CSN3, CSNK1A1L, CSNK1G2, CSPG4, CSRNP1, CSRNP3, CST9, CSTF3, CTC1, CTCF, CTNNA1, CTR9, CTSA, CTSF, CTSK, CTTNBP2, CUBN, CUL7, CUL9, CUZD1, CWF19L2, CWH43, CX3CL1, CXCL12,
CYB5A, CYB5R2, CYC1, CYP24A1, CYP2A13, CYP2A7P1, CYP2R1, CYP2S1, CYP3A7, CYP46A1, CYP4F2, DAAM2, DAB2IP, DACH2, DAG1, DAPK1, DARS1, DBF4, DBP, DBX1, DCAF1, DCAF12L1, DCAF13, DCAF15, DCBLD1,
DCC, DCHS2, DCLK1, DCLK2, DCN, DCST2, DCUN1D1, DCUN1D2, DCUN1D3, DCX, DDB1, DDN, DDR1, DDX10, DDX17, DDX19A, DDX23, DDX39B, DDX4, DDX43, DDX46, DDX60, DEGS2, DENND4C, DEPDC4,
DERL3, DEUP1, DGAT2, DGKA, DGKG, DGKQ, DHRS12, DHRS13, DHX16, DHX30, DHX34, DHX38, DHX57, DIABLO, DIAPH3, DICER1, DIDO1, DIO3, DIP2B, DIP2C, DIS3L, DISC1, DKC1, DLAT, DLC1,
DLEC1, DLG4, DLG5, DLGAP1, DLGAP2, DLGAP3, DLST, DMD, DMXL1, DMXL2, DNAAF11, DNAAF3, DNAH1, DNAH10, DNAH11, DNAH12, DNAH14, DNAH17, DNAH3, DNAH5, DNAH6, DNAH9, DNAI2, DNAJA2, DNAJC14,
DNAJC3, DNASE1L2, DNMT1, DNMT3B, DOCK2, DOCK3, DOCK4, DOCK5, DOCK6, DOCK8, DOCK9, DOK1, DOK2, DOT1L, DPP6, DPPA4, DPY19L2, DPYSL3, DRC11, DRC2, DRC4, DRC5, DRD5, DRP2, DSC3,
DSE, DSEL, DSG2, DSG4, DST, DSTYK, DTX2, DUSP11, DUSP9, DVL2, DYNC1H1, DYNC1I2, DYNC2H1, DYRK4, E2F3, E2F8, ECM1, ECM2, ECPAS, ECSIT, EDA, EDC3, EDEM2, EDN3, EEFSEC,
EFHC2, EFR3A, EGFR, EGLN2, EHBP1L1, EHD4, EID2, EIF2AK3, EIF2AK4, EIF4A3, EIF4H, EIF5, EIF5A, EIF5A2, EIF5B, ELAC2, ELAVL2, ELFN1, EMC1, EME1, EMILIN2, EML3, EML4, EML5, ENO2,
ENO4, ENOX1, ENOX2, ENPP2, ENTPD8, ENTREP1, EP300, EP400, EP400P1, EPB41, EPB41L1, EPB41L3, EPB41L4A, EPHA4, EPHA5, EPHB6, EPHX3, EPN2, EPSTI1, EPYC, ERAL1, ERBB2, ERCC3, ERCC4, ERCC5,
ERICH6B, ERMP1, ERN2, ERVFRD-1, ESCO1, ESPNL, ESR1, ESRP1, ETV1, EVX2, EXD1, EXD3, EXOC1, EXOC3L2, EXOC6B, EXOSC10, EXOSC3, EXOSC5, EXT2, EXTL2, EYA2, EZH1, F10, F2R, FADD,
FAM110C, FAM124A, FAM135A, FAM135B, FAM169A, FAM178B, FAM186B, FAM193A, FAM234A, FAM50B, FAM9B, FANCA, FANCE, FANCG, FAR1, FARP1, FASTKD2, FASTKD4, FAT2, FAT3, FAT4, FBLN2, FBN2, FBXL13, FBXL20,
FBXL22, FBXO17, FBXO4, FBXO41, FBXO5, FBXW10, FCGBP, FCGR2B, FCHO2, FCN3, FCRL4, FCRL5, FDFT1, FDXR, FEN1, FER1L6, FERMT2, FES, FGA, FGD2, FGD3, FGD4, FGF14, FGF17, FGFR1,
FGFR2, FGG, FHDC1, FHIP1B, FHOD1, FIGN, FIZ1, FKBP10, FKBP6, FLG, FLG2, FLII, FLNB, FLOT2, FLT1, FLT4, FMN1, FMN2, FMNL2, FMO6P, FN1, FNDC1, FNDC4, FOCAD, FOXA1,
FOXB2, FOXD2, FOXE1, FOXJ1, FOXK2, FOXP1, FOXR2, FOXRED2, FRA10AC1, FREM2, FRMPD2, FRMPD3, FRS3, FRY, FSCN3, FTHL17, FURIN, FZD10, FZD5, FZR1, G6PD, GAB2, GAB3, GABPB2, GABRA5,
GABRP, GADD45GIP1, GADL1, GAL3ST4, GALK2, GALNT10, GALNT16, GALNT8, GALNTL6, GALR3, GAMT, GAREM1, GARIN5A, GARRE1, GART, GAS7, GASK1B, GATA6, GATAD2A, GBX1, GCAT, GCLM, GCM2, GCN1, GCNT3,
GCNT4, GDAP2, GDF3, GDF5, GFPT2, GFRAL, GGA1, GGT7, GHR, GIGYF1, GIGYF2, GIN1, GIT1, GJA10, GJA8, GJB2, GJC1, GK, GK5, GLB1L, GLDC, GLG1, GLI1, GLI2, GLI3,
GLP1R, GLYATL1, GMEB1, GMPPA, GMPPB, GNA12, GNA14, GNAS, GNAZ, GNB3, GNE, GNPTAB, GNS, GOLGA6C, GOLT1B, GORASP1, GOT1L1, GP2, GP6, GPAM, GPATCH1, GPBP1L1, GPC6, GPHN, GPR107,
GPR119, GPR137C, GPR139, GPR149, GPR151, GPR162, GPR179, GPR18, GPR32, GPR6, GPR61, GPRIN2, GPS2, GPT2, GPX7, GRAMD1C, GRB10, GREB1L, GRIA3, GRIA4, GRID2, GRIK4, GRIN2B, GRIN2D, GRIN3A,
GRK2, GRK4, GRM1, GRM3, GRM4, GRM8, GRN, GRPEL2, GSC2, GSPT1, GSR, GSTCD, GSTZ1, GTF2F1, GTF2H4, GTF2I, GTF3A, GTF3C4, GTPBP1, GUCA1A, GUCY1A2, GUCY2C, GUCY2F, GYS1, H1-6,
H2AC13, H2AC14, H2AC15, H2AC6, H2AC7, H2BC14, H2BC15, HACE1, HAP1, HAPLN3, HAUS4, HAUS6, HAVCR2, HBA1, HCFC1, HCK, HCN1, HCN3, HDAC9, HEATR1, HEATR5A, HECA, HECTD2, HECW2, HEG1,
HELT, HELZ, HEMGN, HEMK1, HEPH, HEPHL1, HERC2, HERC6, HFM1, HGD, HGF, HGS, HIPK2, HIPK3, HIRA, HIVEP1, HIVEP2, HIVEP3, HLA-C, HLA-DRA, HLA-DRB1, HLA-F, HM13, HMCN1, HMGCLL1,
HMMR, HNF4A, HNRNPA1, HNRNPA1P16, HNRNPA2B1, HNRNPF, HNRNPH2, HOOK1, HOXA1, HOXA3, HOXA6, HOXB9, HOXC10, HP1BP3, HPS4, HPX, HR, HRC, HS3ST6, HS6ST1, HS6ST3, HSD11B2, HSD17B4, HSD17B6, HSD3B7,
HSF2, HSF4, HSH2D, HSP90B1, HSPA14, HSPA1L, HSPA2, HSPA4, HSPA8, HSPG2, HTR1E, HTR2A, HTR2C, HTR3C, HTT, HUWE1, HYAL2, HYDIN, HYOU1, ICAM2, ICE1, IDE, IDH2, IDH3A, IDH3B,
IDH3G, IFI16, IFI27L2, IFNA4, IFNA7, IFNL2, IFRD1, IFRD2, IFT140, IGDCC4, IGFBP4, IGSF10, IGSF3, IGSF9B, IKZF1, IL11RA, IL13RA1, IL16, IL17C, IL17RA, IL1RAPL2, IL33R, IL6R, INCA1, INPP5F,
INPPL1, INSYN2A, INTS1, INTS5, IP6K3, IPO8, IQCH, IQGAP1, IQSEC3, IRAG1, IRAK1, IRAK1BP1, IRF2, IRF2BP1, IRF5, IRGQ, IRS4, IRX1, ISM1, ITGA7, ITGAE, ITGAL, ITGAM, ITGAV, ITGAX,
ITGB1, ITGB8, ITIH4, ITIH5, ITPR2, ITPR3, IZUMO2, JAG2, JAK3, JARID2, JCAD, JTB, KALRN, KANK1, KANK2, KAT14, KAT5, KAT6B, KBTBD7, KBTBD8, KCMF1, KCNA3, KCNAB3, KCNB1, KCNC1,
KCNC3, KCND2, KCNE3, KCNG1, KCNG2, KCNH4, KCNH5, KCNK17, KCNK9, KCNMA1, KCNQ1, KCNQ2, KCNRG, KCTD13, KCTD8, KDM1B, KDM5A, KDM8, KIAA1549, KIF12, KIF13A, KIF14, KIF16B, KIF17, KIF18A,
KIF1B, KIF20A, KIF21A, KIF21B, KIF22, KIF23, KIF26A, KIF26B, KIF27, KIF3B, KIF4A, KIF5B, KIF6, KIF7, KIR2DL4, KIRREL1, KIRREL3, KL, KLC2, KLF14, KLHDC4, KLHDC7B, KLHDC8A, KLHL1, KLHL22,
KLHL26, KLHL28, KLHL4, KLHL41, KLHL42, KLK12, KLK5, KLRF1, KMT2C, KMT2D, KNG1, KNTC1, KPNA3, KPNA7, KREMEN1, KRT3, KRT33B, KRT34, KRT39, KRT4, KRT6A, KRT71, KRT74, KRT78, KRT8,
KRT84, KRT85, KRTAP15-1, KRTAP19-1, KRTAP19-2, KRTAP9-3, KTI12, L1CAM, L3MBTL2, LAG3, LAIR1, LAMA1, LAMA2, LAMA4, LAMA5, LAMB4, LAMP1, LANCL1, LARS2, LAYN, LCE2C, LCE5A, LCMT2, LCOR, LCORL,
LCP2, LDB3, LDHAL6A, LDLR, LEMD3, LETM2, LGI1, LHCGR, LIFR, LILRA1, LILRB1, LIN28B, LINC00583, LINGO4, LIPC, LIPH, LIPJ, LLGL1, LLGL2, LMF2, LMTK1, LMTK3, LNX2, LOC541473, LOC81691,
LPA, LPAR3, LPCAT2, LPIN1, LPIN3, LPP, LRBA, LRIT3, LRP1, LRP10, LRP1B, LRP2, LRP3, LRP4, LRP6, LRPAP1, LRRC28, LRRC37A3, LRRC37B, LRRC4, LRRC41, LRRC45, LRRC59, LRRC75A, LRRCC1,
LRRD1, LRRFIP1, LRRIQ1, LRRIQ3, LRRK1, LRRK2, LRRN3, LRSAM1, LSG1, LSM14B, LSR, LTBP1, LTBP2, LTN1, LUZP2, LYPD3, LYPD4, LYST, MACF1, MAD2L1BP, MADD, MAGEB17, MAGEB2, MAGEB6, MAGEC1,
MAGEE1, MAGI1, MAGI3, MAK16, MAMDC2, MAML2, MAN1C1, MAN2A2, MAN2B1, MAN2C1, MANBA, MANSC1, MANSC4, MAP1B, MAP1S, MAP3K10, MAP3K12, MAP3K5, MAP3K6, MAP4K4, MAP7D3, MAPK8, MAPK8IP1, MAPK8IP2, MAPK8IP3,
MARCHF10, MARK1, MAST2, MASTL, MATCAP1, MBIP, MBNL2, MC5R, MCC, MCF2L, MCM2, MCM3AP, MCM5, MCMBP, MDGA1, MDGA2, MDH1B, MDM4, MDN1, MED12, MED12L, MED14, MED16, MED20, MED23,
MED8, MEF2D, MEGF6, MEIS1, MEIS2, MEOX2, METRNL, METTL13, METTL25B, METTL8, MEX3D, MFF, MFRP, MFSD6, MGAM, MGLL, MGST3, MIA3, MICA, MICAL2, MICAL3, MICU3, MIIP, MINAR1, MINK1,
MIOS, MIOX, MITD1, MKI67, MKRN2, MKS1, MLH1, MLH3, MLLT1, MLLT10, MLLT6, MMADHC, MMP14, MMP17, MMRN1, MOCS2, MOCS3, MOGAT3, MOK, MORN1, MOV10, MPDZ, MPHOSPH9, MPP4, MPP7,
MRC2, MRM3, MROH1, MROH2B, MRPS10, MRPS17, MRPS18A, MRTFB, MSH2, MSH4, MSH5, MSH6, MSI2, MSS51, MSTO1, MSX1, MTA2, MTBP, MTCL1, MTDH, MTIF3, MTMR2, MTMR4, MTMR9, MTOR,
MTPAP, MTR, MTRR, MTSS2, MUC12, MUC16, MUC17, MUC19, MUC2, MUC21, MUC4, MUC5AC, MUC5B, MUC6, MUCL3, MVP, MXD3, MXRA5, MYBBP1A, MYBL2, MYCBP2, MYCBPAP, MYCN, MYCT1, MYF5,
MYF6, MYH11, MYH14, MYH2, MYH3, MYH4, MYH7B, MYH9, MYLIP, MYLK, MYLK2, MYO10, MYO15A, MYO15B, MYO16, MYO18A, MYO18B, MYO19, MYO5C, MYO7B, MYO9B, MYOCD, MYOD1, MYOM1, MYOM3,
MYOZ3, MYRIP, MYT1, N4BP2L1, N4BP2L2, NAA11, NACA, NAE1, NALCN, NALF1, NANOGNB, NAP1L2, NASP, NAT10, NAV1, NAV2, NAV3, NBEA, NBEAL1, NBEAL2, NBN, NBPF10, NCAM2, NCAPD2, NCAPG,
NCAPG2, NCCRP1, NCEH1, NCKAP5, NCOA3, NCOA6, NCOR1, NDUFA11, NDUFA3, NDUFB1, NEB, NEBL, NECTIN3, NEFM, NEK10, NEK8, NEK9, NELFB, NELFCD, NEMP1, NEU3, NEU4, NEURL1, NEURL4, NEXN,
NF1, NFASC, NFATC1, NFATC4, NFIC, NFKB1, NFKBIB, NFX1, NGF, NHERF1, NHLRC1, NHLRC3, NHS, NIBAN3, NID1, NIN, NINL, NIPA2, NIPBL, NISCH, NKAPL, NKTR, NKX2-8, NKX6-2, NLGN1,
NLGN3, NLRP1, NLRP11, NLRP12, NLRP13, NLRP14, NLRP9, NMBR, NME1, NME1-NME2, NME4, NME5, NMI, NMUR1, NOD2, NOL6, NOL7, NOL8, NOM1, NOP14, NOS1, NOS2, NOS3, NOTCH3, NOTCH4,
NOTUM, NOX3, NOX4, NPHP3, NPHS1, NPSR1, NPY, NPY1R, NPY4R, NR2C2, NRARP, NRBP2, NRG1, NRIP1, NRROS, NRXN1, NRXN2, NSD1, NSD2, NSF, NSMAF, NSUN2, NSUN6, NTF4, NTM,
NTRK1, NUAK2, NUB1, NUCB1, NUDCD3, NUP155, NUP205, NUP210L, NUP214, NUP35, NUP54, NXF1, NYAP2, NYNRIN, OAT, OBSCN, OBSL1, OCA2, OCEL1, OCIAD1, ODAD3, OGDH, OGDHL, OGFRL1, OPLAH,
OPN1LW, OPRL1, OR10G9, OR10H3, OR10R2, OR10X1, OR13D1, OR2AK2, OR2B3, OR2C3, OR2G2, OR2M7, OR4B1, OR4C3, OR4C5, OR4D5, OR4F6, OR4K1, OR4K5, OR4N4, OR4P4, OR51A4, OR51E1, OR52K1, OR52W1,
OR5A2, OR5B12, OR5B17, OR5F1, OR5H14, OR5H6, OR5J2, OR5T1, OR5T3, OR5W2, OR6C65, OR6K2, OR6Q1, OR6X1, OR7G3, OR8D1, OR8D2, OR8H1, OR8H3, OR8I2, OR9Q2, OSBP, OSBPL1A, OSBPL7, OSCP1,
OSMR, OTOG, OTOGL, OTOP1, OTUD4P1, OXCT1, OXT, P2RX1, P2RX3, P2RY10, P2RY12, P2RY6, P3H3, P4HB, PABPC1L, PABPC3, PABPC4, PAEP, PAK1, PAK4, PALM2AKAP2, PAN3, PAPOLG, PAPPA, PAPPA2,
PAPSS2, PARD3, PARK7, PARN, PARP10, PARP14, PARP4, PARP8, PATJ, PAX1, PAXIP1, PBX1, PCBP2, PCDH10, PCDH11X, PCDH19, PCDH20, PCDH7, PCDH9, PCDHA11, PCDHA12, PCDHA2, PCDHA3, PCDHA4, PCDHA7,
PCDHB10, PCDHB16, PCDHB5, PCDHB6, PCDHG@, PCDHGA1, PCDHGA10, PCDHGA11, PCDHGA12, PCDHGA3, PCDHGA4, PCDHGA5, PCDHGA6, PCDHGA7, PCDHGA8, PCDHGA9, PCDHGB1, PCDHGB2, PCDHGB3, PCDHGB4, PCDHGB6, PCDHGB7, PCDHGC3, PCDHGC4, PCDHGC5,
PCGF3, PCIF1, PCLAF, PCLO, PCM1, PCMT1, PCNX2, PCSK5, PCYT1B, PDC, PDCD10, PDCD7, PDE11A, PDE1A, PDE3A, PDE4D, PDE6B, PDIA2, PDIA3, PDIA5, PDK2, PDS5B, PDZD2, PDZD7, PDZD8,
PELI1, PELI3, PEMT, PER1, PERP, PET100, PEX11B, PEX16, PEX5, PFKFB3, PFKP, PGAM2, PGAP1, PGGHG, PGS1, PHACTR1, PHACTR2, PHAX, PHB1, PHC1P1, PHGDH, PHIP, PHLDB1, PHLPP1, PHRF1,
PHYH, PI4KA, PI4KB, PIGB, PIGG, PIGO, PIGZ, PIK3C2B, PIK3CG, PIK3R1, PIK3R5, PIP4K2A, PITPNM1, PKD1, PKD1L1, PKD1L2, PKD2, PKHD1, PKHD1L1, PKN3, PKNOX2, PKP2, PKP4, PLA2G2A, PLA2G4E,
PLAA, PLAAT1, PLAGL2, PLAU, PLCB1, PLCB4, PLCE1, PLCG1, PLCG2, PLD1, PLD2, PLEKHA5, PLEKHA6, PLEKHA7, PLEKHB2, PLEKHG1, PLEKHG4, PLEKHG4B, PLEKHG5, PLEKHH2, PLOD1, PLXDC2, PLXNA1, PLXNA2, PLXNA3,
PLXNA4, PLXNB2, PLXNB3, PLXND1, PML, PMM2, PMPCA, PNKD, PNLIPRP3, PNMT, PNN, PNP, PNPLA8, POFUT3, POGLUT2, POGZ, POLE, POLE2, POLL, POLQ, POLR2A, POLR2B, POLR3A, POLR3B, POLR3E,
POLRMT, POM121C, PON3, POP1, POR, POU2F2, POU4F3, POU5F2, PPARGC1A, PPARGC1B, PPAT, PPEF1, PPFIA4, PPHLN1, PPIH, PPIL4, PPM1D, PPM1H, PPP1CC, PPP1R1A, PPP1R3D, PPP2CA, PPP2R1B, PPP3CB, PPP4R1L,
PPP4R4, PQBP1, PRAG1, PRAMEF10, PRC1, PRDM1, PRDM5, PRDM7, PRDM9, PRG3, PRG4, PRICKLE3, PRKAB2, PRKACB, PRKAG2, PRKAR1A, PRKAR1B, PRKCG, PRKDC, PRKN, PROCR, PROM2, PROS1, PROX1, PRP4K,
PRPF40B, PRPF8, PRPH, PRR12, PRR14L, PRR19, PRR23A, PRR23C, PRR5, PRRC2C, PRRT2, PRSS35, PRSS57, PRTG, PRUNE2, PSAPL1, PSD, PSG1, PSMA6, PSMB8, PSMC6, PSMD11, PSMD12, PSMD13, PTBP1,
PTCHD1, PTCHD3, PTGER4, PTHLH, PTK2B, PTK6, PTMS, PTN, PTPN1, PTPN12, PTPN13, PTPN14, PTPN6, PTPRD, PTPRH, PTPRT, PUF60, PUM1, PUM3, PURG, PUS7L, PWP1, PWP2, PXDN, PYGM,
PYGO1, PYGO2, PYROXD2, PZP, QPCTL, QRICH2, QSER1, QTGAL, R3HDM2, RAB11FIP1, RAB1B, RAB22A, RAB3GAP2, RAB3IP, RAB6B, RAD21, RAD23A, RAD54L2, RAF1, RAI1, RALGAPA2, RALGAPB, RALGPS1, RANBP2, RAPGEF3,
RAPH1, RARA, RARG, RASGRF1, RASGRF2, RASGRP2, RASGRP3, RASGRP4, RASSF5, RBBP6, RBFOX1, RBM12, RBM14, RBM20, RBM22, RBM34, RBMS3, RBP1, RCBTB2, RCN2, RDH11, REC8, RECK, REEP4, REN,
REPS1, REST, RET, REXO1, RFLNA, RFLNB, RFT1, RFX5, RFX7, RFXAP, RGMB, RGS12, RGS22, RGS7BP, RHBDL2, RHCE, RHD, RHOA, RHOT1, RIBC1, RIC1, RIC3, RIF1, RIMS1, RIMS2,
RIN3, RING1, RIPK4, RLIM, RNF113B, RNF115, RNF122, RNF123, RNF151, RNF2, RNF20, RNF216, RNF25, RNF34, RNF40, RNF43, RNF6, RNMT, ROBO3, ROCK2, ROMO1, ROR1, RORB, RORC, RP1L1,
RPA4, RPGR, RPH3A, RPL29, RPL3, RPLP1, RPP38, RPRD2, RPS16, RPS26, RPS3, RPS6KA1, RPS6KA4, RPS6KA5, RPTN, RPTOR, RRAGD, RRBP1, RREB1, RRN3, RS1, RSBN1, RSKR, RTEL1, RTF1,
RTKN2, RTTN, RUBCNL, RUSC1, RWDD2A, RXFP3, RXRA, RXRG, RYR1, RYR2, RYR3, S100A14, S100A2, S100A9, SACK1F, SAFB, SAFB2, SALL1, SALL2, SALL4, SAMD10, SAMD4A, SAMD4B, SARS2, SART3,
SBF1, SBF2, SBK1, SCAF11, SCAMP4, SCAND3, SCARB1, SCARF2, SCD, SCN11A, SCN1B, SCN2A, SCN3A, SCN4A, SCN9A, SCNN1B, SCNN1D, SCRIB, SCRN2, SCYL2, SDHA, SDK1, SDK2, SEC16A, SEC16B,
SEC24B, SEC61A1, SEC63, SECISBP2, SEH1L, SEL1L, SEMA3B, SEMA3G, SEMA4B, SEMA5A, SEMA5B, SEMA6D, SENP7, SEPTIN6, SERINC4, SERPINA9, SERPINB5, SERPINI1, SERPINI2, SESN2, SETBP1, SETD1A, SF1, SFI1, SFMBT1,
SFMBT2, SFRP2, SFSWAP, SGCA, SGCB, SGSM1, SGSM2, SH2B1, SH3BP4, SH3GL3, SH3KBP1, SH3TC1, SH3TC2, SHANK2, SHC1, SHF, SI, SIDT2, SIGLEC12, SIK3, SIM1, SIN3A, SIN3B, SIPA1, SIPA1L1,
SIPA1L3, SIRPA, SKAP2, SKIC8, SKIL, SLAIN2, SLAMF1, SLC10A2, SLC10A6, SLC11A2, SLC12A4, SLC12A7, SLC12A9, SLC13A1, SLC13A3, SLC15A2, SLC15A3, SLC15A5, SLC16A10, SLC16A11, SLC16A14, SLC16A4, SLC17A6, SLC17A9, SLC19A2,
SLC1A4, SLC20A2, SLC22A17, SLC22A25, SLC24A1, SLC24A3, SLC25A37, SLC25A38, SLC25A39, SLC25A51, SLC26A1, SLC26A8, SLC27A4, SLC2A13, SLC2A6, SLC30A10, SLC30A3, SLC35A1, SLC35D1, SLC35D3, SLC38A7, SLC38A8, SLC39A12, SLC39A5, SLC39A7,
SLC43A3, SLC44A2, SLC44A4, SLC45A3, SLC47A1, SLC4A1, SLC4A10, SLC4A11, SLC4A1AP, SLC4A2, SLC4A3, SLC4A4, SLC4A7, SLC5A12, SLC5A5, SLC5A7, SLC5A9, SLC6A1, SLC6A15, SLC6A17, SLC6A18, SLC6A2, SLC6A3, SLC6A6, SLC8A2,
SLC9C2, SLCO1A2, SLCO1B1, SLCO1B3, SLCO1B7, SLCO1C1, SLCO2B1, SLCO5A1, SLF1, SLFN11, SLFN12, SLITRK2, SLITRK5, SLITRK6, SLK, SLTM, SMAD1, SMAP2, SMARCA2, SMARCA4, SMARCAD1, SMC1A, SMC2, SMC4, SMC5,
SMG1, SMG6, SMPD1, SMPDL3B, SMYD5, SNCB, SNF8, SNRK, SNRNP200, SNRPD2, SNRPN, SNTG2, SNW1, SNX25, SNX33, SNX8, SOCS6, SORCS2, SORCS3, SORL1, SOS2, SOX5, SP4, SPAG6, SPAG7,
SPAM1, SPANXN2, SPATA16, SPATA31D1, SPATA31D4, SPDYE6, SPECC1, SPECC1L, SPEF2, SPHKAP, SPICE1, SPINT1, SPIRE2, SPNS3, SPOPL, SPRED2, SPRYD7, SPTA1, SPTAN1, SPTBN2, SPTBN5, SRCAP, SRCIN1, SRGAP1, SRP68,
SRPK3, SRPRA, SRPX, SRR, SRRM2, SRRT, SSBP4, SSH2, SSX7, ST3GAL5, ST6GALNAC6, ST8SIA6, STAB1, STAG3L4, STAMBPL1, STARD4, STARD8, STAT2, STEAP4, STH, STK38L, STON1, STON1-GTF2A1L, STON2, STRN,
STX11, STX6, STXBP4, STXBP5, STYXL2, SUCLG1, SUGP2, SUGT1, SULF2, SULT2A1, SUMF2, SUMO1, SUMO4, SUN5, SUPT4H1, SUPT6H, SUSD4, SUV39H2, SVIL, SWT1, SYCE2, SYCP1, SYCP2, SYMPK, SYNE1,
SYNE2, SYNGAP1, SYNGR4, SYP, SYT13, SYT15, SYT17, SZT2, TAAR6, TADA2B, TAF1, TAF1D, TAF7L, TANC1, TAOK3, TAP2, TAS2R19, TAS2R3, TAS2R40, TAS2R42, TAS2R46, TAS2R7, TAT, TAX1BP1, TBC1D10A,
TBC1D15, TBC1D23, TBC1D4, TBCCD1, TBCD, TBCEL, TBK1, TBKBP1, TBL1XR1, TBX22, TBXAS1, TCERG1L, TCF20, TCF3, TCF7, TCIRG1, TCP11L1, TDH, TDRD10, TDRD3, TDRD5, TDRD6, TEAD3, TEDDM1, TEKT3,
TENM1, TENM2, TENT4A, TEPSIN, TERF1, TES, TESC, TESK1, TET1, TET2, TET3, TEX11, TEX15, TFB2M, TFDP1, TFIP11, TGFA, TGFB1I1, TGFBR1, TGIF1, TGIF2, TGIF2LX, THADA, THBS1, THNSL2,
THOC1, THOP1, THSD7B, TIE1, TIGD4, TIMM44, TIMMDC1, TIPE2, TJP2, TKFC, TKTL1, TLE2, TLE3, TLE6, TLK2, TM7SF2, TM9SF4, TMC1, TMC4, TMC5, TMCC2, TMEM131L, TMEM132B, TMEM175, TMEM181,
TMEM203, TMEM213, TMEM214, TMEM225, TMEM255B, TMEM26, TMEM41B, TMEM53, TMEM62, TMEM71, TMF1, TMPRSS15, TMT1A, TMTC1, TMTC2, TMTC4, TMX2, TNFAIP2, TNFRSF10A, TNFRSF10D, TNFSF18, TNN, TNPO1, TNPO3, TNR,
TNRC6A, TNS3, TNXB, TOGARAM2, TOP2A, TOP3B, TOPBP1, TOPORS, TOR1AIP1, TOX3, TP53, TPGS2, TPH1, TPM3, TPO, TPP2, TPPP3, TPR, TPRA1, TPST2, TPTE, TPTE2, TRAF3, TRAF6, TRAPPC8,
TRDN, TRERF1, TRH, TRHDE, TRIM10, TRIM17, TRIM2, TRIM24, TRIM28, TRIM3, TRIM33, TRIM36, TRIM37, TRIM39, TRIM42, TRIM48, TRIM49B, TRIM56, TRIM6, TRIM64C, TRIM67, TRIO, TRIOBP, TRIP10, TRIP11,
TRIP6, TRMT9B, TRNT1, TRPC5, TRPM1, TRPM6, TRPM7, TRPT1, TRPV1, TRPV5, TRRAP, TSC2, TSHZ2, TSHZ3, TSLIG3C, TSNAXIP1, TSPAN1, TSPAN10, TSPAN7, TSR1, TSSK1B, TTBK1, TTBK2, TTC21B, TTF2,
TTI1, TTLL5, TTN, TTYH1, TUBA8, TUBG2, TUBGCP3, TUBGCP5, TUBGCP6, TULP4, TXNDC17, TXNRD3, TYRO3, UBAC1, UBAP1, UBE2O, UBE2R2, UBE4B, UBTD1, UBTF, UBXN1, UCHL1, UCK1, UFL1, UFM1,
UGCG, UGP2, UGT1A1, UGT1A10, UGT1A3, UGT1A4, UGT1A5, UGT1A6, UGT1A7, UGT1A8, UGT1A9, UGT8, ULK1, ULK4, UNC13B, UNC13C, UNC5B, UNC5C, UNC79, UNG, UNK, UPK3B, UQCRC1, URB1, USF3,
USH2A, USP1, USP12, USP15, USP20, USP33, USP34, USP35, USP36, USP40, USP42, USP5, USP53, USP54, USP6, USP8, USPL1, UST, UTP14A, UTP23, UTP25, UTP6, UTRN, UXS1, VANGL2,
VCAM1, VCL, VCP, VCX3B, VDAC1, VEPH1, VILL, VIRMA, VPS11, VPS13B, VPS13C, VPS13D, VPS45, VPS54, VPS8, VSTM2A, VWA1, VWA3A, VWA5A, VWDE, VWF, WAC, WASF3, WASHC4, WBP11,
WBP4, WDFY3, WDFY4, WDR11, WDR24, WDR26, WDR3, WDR33, WDR37, WDR46, WDR48, WDR54, WDR59, WDR70, WDR81, WDR83, WDR87, WDR88, WDR90, WFDC10B, WIZ, WNK2, WNK4, WNT2B, WSB1,
WWTR1, XAB2, XKR5, XKR8, XPC, XPNPEP1, XYLT1, XYLT2, YARS2, YBX2, YEATS2, YOD1, YPEL2, YRDC, YTHDF1, YY1AP1, ZBBX, ZBP1, ZBTB11, ZBTB16, ZBTB18, ZBTB2, ZBTB20, ZBTB3, ZBTB37,
ZBTB38, ZBTB4, ZBTB44, ZBTB7A, ZC3H12C, ZC3H6, ZC3H7A, ZDHHC11, ZDHHC11B, ZDHHC12, ZDHHC15, ZDHHC8, ZFHX3, ZFHX4, ZFP1, ZFP36L2, ZFP57, ZFP64, ZFP69B, ZFP90, ZFYVE21, ZFYVE28, ZHX1, ZHX3, ZMYND12,
ZNF100, ZNF107, ZNF114, ZNF135, ZNF143, ZNF155, ZNF180, ZNF205, ZNF208, ZNF212, ZNF222, ZNF229, ZNF248, ZNF256, ZNF273, ZNF274, ZNF275, ZNF286A, ZNF292, ZNF3, ZNF318, ZNF319, ZNF333, ZNF334, ZNF335,
ZNF343, ZNF346, ZNF365, ZNF385D, ZNF391, ZNF407, ZNF408, ZNF415, ZNF420, ZNF428, ZNF433, ZNF436, ZNF44, ZNF445, ZNF48, ZNF485, ZNF493, ZNF510, ZNF512B, ZNF516, ZNF521, ZNF525, ZNF528, ZNF532, ZNF536,
ZNF543, ZNF559, ZNF567, ZNF569, ZNF572, ZNF574, ZNF577, ZNF608, ZNF609, ZNF611, ZNF613, ZNF614, ZNF616, ZNF626, ZNF646, ZNF649, ZNF652, ZNF654, ZNF658, ZNF662, ZNF665, ZNF667, ZNF676, ZNF687, ZNF699,
ZNF70, ZNF701, ZNF71, ZNF711, ZNF714, ZNF721, ZNF729, ZNF730, ZNF768, ZNF770, ZNF773, ZNF777, ZNF788P, ZNF790, ZNF804A, ZNF805, ZNF813, ZNF827, ZNF831, ZNF835, ZNF836, ZNF839, ZNF845, ZNF85, ZNF862,
ZNF92, ZNF98, ZNFX1, ZNG1A, ZRANB1, ZSCAN20, ZSCAN21, ZSCAN5B, ZSCAN9, ZSWIM3, ZSWIM4, ZUP1, ZZEF1
